ETV2 (ETS variant transcription factor 2)
Homo sapiens, ChEA3 tissue library, osteoblast

Content: genes co-expressed with the factor in samples of this tissue

Co-expressed genes (300):
APEX1, APEX2, IFRD2, NXT1, ADISSP, C1QTNF2, DCPS, HSPBP1, CCDC86, PCBP1, GRWD1, ARSI, VPS72, NR2C2AP, ZBTB42, GPKOW, ACD, SNRPA, SZRD1, EEF2KMT, CHMP6, RALY, MCM5, RIBC2, ABT1,
NUBP1, YJU2, IMP4, ITPRIPL1, RRP9, MRPS2, MANBAL, TMEM201, URM1, MRTO4, BYSL, ORAI1, PINX1, STX5, PUF60, PEMT, NOC4L, MTFR2, NRM, EIF5A, MYG1, ISOC1, TOE1, CLP1, VPS25,
HPDL, MRPL24, RAB35, MPDU1, ELAVL1, PMM1, METTL1, UBE2I, COPS6, NUDC, RHOG, PPP1CA, NAP1L4, SUV39H1, MACROH2A2, CDCA4, SF3B4, CDC45, FARSA, PGAM5, BOP1, PRPF19, HADH, PRMT1, SNX17,
CTU2, PA2G4, PDCD2L, PTPA, RAB5C, NIP7, ALKBH2, NSFL1C, ARMC6, ATIC, CCDC71, TUBG1, CCDC137, PIERCE1, PRIM1, RAB34, POLD1, CDC6, RBM42, GEMIN4, CSK, YWHAE, PDSS1, SLC25A11, NOB1,
RP3-461F17.3, MCM3, GPR3, EIF4A3, PSMB2, TMEM222, WDR76, TAGLN2, TWF2, NOC2L, HMBS, SAE1, SAP30BP, MTHFD1, TIMM22, PPP5C, CDC25A, HASPIN, RRS1, PSMD13, SMARCB1, UTP4, ERAL1, MCRS1, PRPF4,
EIF3I, ACTL6A, NCAPH2, CSTF2, CLIC1, WDR18, PES1, ANO7L1, THOP1, DDX39A, WDR46, DNAJA3, DTL, MCM7, PRMT5, RAD51, POLDIP3, CDCA7, SGF29, PAQR4, CCT5, TUFM, ZBTB9, CCDC12, DOLPP1,
RFC3, POLA2, TCF19, MCM2, DAXX, ORC1, POLE2, DDX56, DCTN2, PKMYT1, GRK6, MED27, TRMT6, CEP72, POLDIP2, PTGES2, NLE1, MCMBP, MCM10, OTUB1, PLEK2, PHB2, HAUS8, ADRM1, DDX28,
POLE3, MRPL4, CD2BP2, CCT7, PIGC, TMEM177, TMEM203, FARSB, RAN, CCT3, EMC8, LSM4, PTDSS1, PFN1, CDK4, CDK2, PSME3, CCDC22, EEFSEC, SF3A2, ASMTL, MCM6, SGTA, PPIA, MDH2,
HNRNPAB, TIMM50, COPZ1, CPNE2, MED16, FLAD1, JPT2, GINS2, GINS4, MRPL37, RPUSD2, NTMT1, FASTKD4, CHTF8, GCDH, TREX1, SF3A3, SNU13, XRCC1, EIF2B4, E2F1, SF3A1, UBE2M, PSMC4, DMAC2,
SHLD1, POLD2, MRPL15, TACO1, SPINDOC, TBL3, TMEM132D, HROB, EMD, HMGA1, SLBP, PRXL2B, SNRNP40, PPIL1, PHB1, KARS1, PPIF, DCTPP1, VARS1, ILF2, CENPO, PSMB5, PSMF1, SORD2P, U2AF2,
AP2M1, ALYREF, SENP3, PRPF31, EEF1AKMT1, DDX49, PRPF6, POLR2E, MT1A, UQCRC1, TSFM, PCNA, MARS2, GTPBP6, PSMC3, TIMM23, SCO2, CDT1, GTF2H4, PTMA, RUVBL1, EIF6, RAB1B, EFHD2, DCLRE1B,
CHMP1A, CPSF3, NFYC, ESS2, HSD17B10, SLC25A19, RP11-234B24.6, ZMYND19, PTMS, HNRNPL, GPRIN1, DNTTIP1, MRFAP1, TBCC, POLR2C, EIF4A1, SRSF7, KCTD14, WRAP53, TUBB4B, MLH1, WWC1, ATP5F1B, MRPL58, PRR19
